# MP_ARRESTED_T_CELL_DIFFERENTIATION

Organism: Mus musculus
Source: MSigDB 2026.2.Mm, Mammalian Phenotype Ontology

failure of T cell formation to proceed past a defined stage

Members (30):
Ptcra Rag2 Ptprc Grap2 Ncor1 Cd1d1 Dclre1c Satb1 Lcp2 Lig4 Cd3e Rpl22 Zap70 Gfi1 Itpkb Gt(ROSA)26Sor Cbx2 Lat Cd83 Tnfsf11 Rag1 Rhoh Il7r Prkdc Cd3d
Tcf12 Myb Ikzf1 Carm1 Xrcc5

Exact source: MP:0001825
